Organism: Rattus norvegicus
Source: Rat Genome Database disease ontology annotations
Evidence codes: ISO sequence orthology; ISS sequence or structural similarity

Genes annotated directly (11):
- Ganab (glucosidase II alpha subunit): ISO from ClinVar PMID:25741868; ISO PMID:27259053; ISO PMID:31462075
- Ucp2 (uncoupling protein 2): ISS from MouseDO
- Gpbar1 (G protein-coupled bile acid receptor 1): ISO PMID:28543567 | treatment, ISO PMID:28543567
- Alg8 (ALG8, alpha-1,3-glucosyltransferase): ISO from ClinVar PMID:19862844
- Pkd1 (polycystin 1, transient receptor potential channel interacting): ISO PMID:9988265 | severity, ISO PMID:21685914
- Sec63 (SEC63 protein translocation regulator): ISO from CTD PMID:21685914
- Prkcsh (PRKCSH beta subunit of glucosidase II): ISO from CTD PMID:21685914; ISS from MouseDO
- Alg9 (ALG9, alpha-1,2-mannosyltransferase): ISO from ClinVar PMID:25741868
- Lrp5 (LDL receptor related protein 5): ISO from ClinVar PMID:25741868
- Pkhd1 (PKHD1 ciliary IPT domain containing fibrocystin/polyductin): ISO from ClinVar PMID:12874454; ISO PMID:18202188
- Cdc25a (cell division cycle 25A): treatment, ISO PMID:22155366

Further genes annotated to more specific terms (1):
- Hdac6 (histone deacetylase 6)

Disease: polycystic liver disease
A liver disease that is characterized by the presence of multiple cysts located in the liver.
Identifier: DOID:0050770
Synonyms: congenital cystic disease of liver; congenital cystic liver disease; congenital hepatic cyst; fibrocystic liver disease
Parent terms: is a autosomal dominant disease; is a liver disease; is a Cysts
Child terms with annotated genes: polycystic liver disease 2 (1); polycystic liver disease 3 (1); polycystic liver disease 4 (1); polycystic liver disease 1 (5)
